# hyperimmunoglobulin syndrome

Organism: Homo sapiens
Source: Harmonizome dataset DISEASES Text-mining Gene-Disease Association Evidence Scores
Set type: disease
Association: gene-disease associations from automated text-mining of biomedical literature
Measurement: association by text-mining

Genes (58):
- CD40LG (CD40 ligand)
- CD40 (CD40 molecule)
- STAT3 (signal transducer and activator of transcription 3)
- DOCK8 (dedicator of cytokinesis 8)
- AICDA (activation induced cytidine deaminase)
- SH2D1A (SH2 domain containing 1A)
- CD79A (CD79a molecule)
- TYK2 (tyrosine kinase 2)
- CD4 (CD4 molecule)
- CLEC6A (C-type lectin domain containing 6A)
- IRAK4 (interleukin 1 receptor associated kinase 4)
- IL12RB1 (interleukin 12 receptor subunit beta 1)
- RGCC (regulator of cell cycle)
- UNG (uracil DNA glycosylase)
- CYBB (cytochrome b-245 beta chain)
- CARD9 (caspase recruitment domain family member 9)
- CD3G (CD3 gamma subunit of T-cell receptor complex)
- ST6GALNAC1 (ST6 N-acetylgalactosaminide alpha-2,6-sialyltransferase 1)
- BTK (Bruton tyrosine kinase)
- CD27 (CD27 molecule)
- RNF31 (ring finger protein 31)
- MPO (myeloperoxidase)
- IKBKG (inhibitor of nuclear factor kappa B kinase regulatory subunit gamma)
- IL17A (interleukin 17A)
- IRF8 (interferon regulatory factor 8)
- LAMP3 (lysosome associated membrane protein 3)
- CD86 (CD86 molecule)
- TFEB (transcription factor EB)
- ZNF77 (zinc finger protein 77)
- TNF (tumor necrosis factor)
- IL4 (interleukin 4)
- IGLV7-43 (immunoglobulin lambda variable 7-43)
- CD83 (CD83 molecule)
- CD80 (CD80 molecule)
- CD276 (CD276 molecule)
- PEPD (peptidase D)
- TLR6 (toll like receptor 6)
- HLA-C (major histocompatibility complex, class I, C)
- MYD88 (MYD88 innate immune signal transduction adaptor)
- VAV1 (vav guanine nucleotide exchange factor 1)
- CD69 (CD69 molecule)
- CLEC2B (C-type lectin domain family 2 member B)
- MBL2 (mannose binding lectin 2)
- MRC1 (mannose receptor C-type 1)
- TFE3 (transcription factor binding to IGHM enhancer 3)
- ADSL (adenylosuccinate lyase)
- BPI (bactericidal permeability increasing protein)
- TLR1 (toll like receptor 1)
- TRAF6 (TNF receptor associated factor 6)
- JAK3 (Janus kinase 3)
- HRH2 (histamine receptor H2)
- TGFBR1 (transforming growth factor beta receptor 1)
- JAK1 (Janus kinase 1)
- SOCS3 (suppressor of cytokine signaling 3)
- JAK2 (Janus kinase 2)
- IGHV5-51 (immunoglobulin heavy variable 5-51)
- TGFBR2 (transforming growth factor beta receptor 2)
- MS4A2 (membrane spanning 4-domains A2)
